Organism: Xenopus tropicalis
Source: Gene Ontology annotations
Aspect: biological process
Evidence codes: IEA electronic annotation

Genes annotated directly (1):
- ripk2 (receptor interacting serine/threonine kinase 2): acts upstream of or within, IEA

Further genes annotated to more specific terms (6):
- ecsit (ECSIT signalling integrator)
- LOC100491693 (uncharacterized LOC100491693)
- LOC116409470
- myd88 (myeloid differentiation primary response 88)
- tirap (toll-interleukin 1 receptor (TIR) domain containing adaptor protein)
- tnip2 (TNFAIP3 interacting protein 2)

GO term: cell surface toll-like receptor signaling pathway
The series of molecular signals initiated by a ligand binding to a cell surface pattern recognition receptor (PRR) of the toll-like family.
Identifier: GO:0140895
Synonyms: cell surface TLR signaling pathway
Parent terms: is a cell surface pattern recognition receptor signaling pathway
Child terms with annotated genes: toll-like receptor 2 signaling pathway (1); toll-like receptor 4 signaling pathway (5)
